# ABalapappp

Organism: Caenorhabditis elegans
Source: Alliance of Genome Resources curated wild-type expression

embryonic cell

Genes expressed here (2):
- egl-18 (Putative transcription factor egl-18): (Nematoda Life Stage, in situ reporter) PMID:11532911
- elt-6 (Transcription factor elt-6): (Nematoda Life Stage, in situ reporter) PMID:11532911

Identifier: WBbt:0006616
Parent terms: is a embryonic cell
